Organism: Homo sapiens
Source: Enrichr library Azimuth Cell Types 2021
Set type: marker genes of a cell type
Resource: https://azimuth.hubmapconsortium.org/

Genes (10):
CDH19, NGFR, PLP1, S100A1, SOX10, SOX2, TFAP2A, TSPAN11, UCN2, WNT16

Set: Schwann CL0002573
